TCF3 (transcription factor 3)
Homo sapiens, ChEA3 tissue library, ovary

Content: genes co-expressed with the factor in samples of this tissue

Co-expressed genes (300):
CHTF18, DNAAF5, TELO2, TLE5, RAB11B, TMEM259, TTYH3, BTBD2, INTS1, NAA60, REXO1, LLGL1, ARMC5, MLST8, NELFB, DVL3, MED16, UBALD1, BRAT1, WDR24, E4F1, FAAP100, RP11-1212A22.1, VEGFB, ADAMTS10,
NPHP4, HCFC1, ANAPC2, LONP1, ADGRB2, RPTOR, ZNF598, NEURL4, TEDC1, CCDC78, FOXO3B, DUS3L, MAPK8IP3, DNPH1, TSC2, KIAA2013, B4GALNT4, PIGQ, CASKIN2, TSSC4, RABL6, RP11-736N17.11, ZBTB12, PNPLA6, GLIS2,
POLD1, CD248, WDR90, VPS51, TCEA2, ADGRA2, FAM174C, NT5DC2, CSK, PTPN23, CTXN1, FUS, RTN4R, FOXP4, XAB2, ATP13A1, MBD3, PCNX3, EHMT2, NOTCH3, KRABD3, MIB2, VASN, SLC4A2, PTPRS,
RNF26, ZNF618, TNRC18, UNKL, PKD1P6, ALX4, CLCN7, DDX54, PKD1P1, PPP1R9B, ABHD17A, RNH1, PLXND1, CORO1B, SAMD11, FAM171A2, ARFGAP1, CSNK1G2, AP3D1, ECI1, CCDC71, FZR1, PHRF1, SCYL1, ZDHHC8,
WFS1, DTX1, SEMA3G, TAF1C, CAPN10, ZNF703, RARA, GPR137, SPSB3, NDUFV1, MED24, CEP131, ISYNA1, NRXN2, TBL3, RAB3IL1, ABCA2, SGSH, NOTCH1, MEX3D, METTL26, NCOR2, INPP5E, JMJD4, ABHD8,
AL034550.1, WDR6, GLI2, LRRC4B, FZD2, CORO7, NPRL3, VWF, MCM2, ZNF710, FKBP8, DMPK, ZNF786, ARHGEF17, PCDHA2, TMEM132E, HDAC5, TNK2, C1QL4, TMEM201, RUSF1, KATNB1, SSPOP, RAB40C, KDM4B,
FBN3, CNNM3, C1orf159, DVL2, GPSM1, CMTM5, THOP1, ADAMTS7, FOXD4, HDAC10, H4C9, SEPTIN5, DMWD, TRAF7, GTF2F1, SETD1A, PTDSS2, ROR2, EHMT1, LRPAP1, TLE2, ATP13A2, WDR13, RASSF1, MLLT1,
IKBKG, SBF1, ACAP3, SCAMP4, PDZD4, CROCC, KCNH2, MAP1S, HYAL2, MCM5, CD320, ASPNAT, SH3GL1, RAI1, FLRT1, FBXL14, IRF2BP1, MAP2K2, PCDH8, DGKD, LRRTM1, PTOV1, ZNF282, AMDHD2, TBCD,
TRAPPC5, DVL1, ZNF358, TEDC2, WNT9A, SMARCA4, TMEM94, ESPNL, FBXL19, TPBGL, RABEP2, ERF, NDOR1, SCAP, DHX30, OBSCN, BRF1, PRKAR1B, RP11-697E2.12, LRP5, NISCH, PNPLA2, PALD1, AP2A2, QTRT1,
PREX1, GAS1, DGKZ, SF3A2, CCNF, ACTR1B, CRTC1, EIF4H, ARX, CD276, COPE, LRP3, REPIN1, UPF1, TBKBP1, KCNJ12, C1QTNF4, RP11-460E7.8, ZNF668, TYK2, KCNC1, UBTF, CLDN5, ANKRD13D, CNP,
SCARF2, CPNE1, RNF126, AC112497.1, CTBP1, NTHL1, HAGHL, ATG4D, TSPAN4, RHBDL1, WDR86, RP5-877J2.1, GIT1, EPHB4, VASH1, PITPNM1, TP53I13, TRABD, KEAP1, MXRA5Y, CACTIN, OAF, FOXD4L1, CRAMP1, ARVCF,
SCN5A, C1QL1, ULK1, MAFIP, GPR20, RP13-395E19.2, PCGF2, LAMC3, BCL9L, CHPF, TMEM39B, RHBDD3, JMJD8, ZNF205, AXIN1, CASKIN1, CIAO3, AKT1, NCKIPSD, DOT1L, ADRA1D, GRK1, CTDSP1, CDC5L, RAD9A
